response to hypoxia
Drosophila melanogaster, Gene Ontology annotations

Any process that results in a change in state or activity of a cell or an organism (in terms of movement, secretion, enzyme production, gene expression, etc.) as a result of a stimulus indicating lowered oxygen tension. Hypoxia, defined as a decline in O2 levels below normoxic levels of 20.8 - 20.95%, results in metabolic adaptation at both the cellular and organismal level.

Identifier: GO:0001666
Synonyms: response to hypoxic stress; response to lowered oxygen tension
Parent terms: is a response to stress; is a response to decreased oxygen levels
Child terms with annotated genes: cellular response to hypoxia (30)
Aspect: biological process
Evidence codes: IBA biological aspect of ancestor; IDA direct assay; IEA electronic annotation; IEP expression pattern; IGI genetic interaction; IMP mutant phenotype; ISS sequence or structural similarity

Genes annotated directly (33):
- phu (phurba tashi): involved in, IMP PMID:26576852
- mir-274 (mir-274 stem loop): involved in, IMP PMID:31666321
- para (paralytic): involved in, IDA PMID:20034480
- tzn (tenzing norgay): involved in, IMP PMID:26576852
- glob1 (globin 1): involved in, IBA
- Mps1 (Monopolar spindle 1): involved in, IMP PMID:15556864
- Slh (SLY-1 homologous): involved in, ISS
- Mnn1 (Menin 1): involved in, IMP PMID:16260610
- Hsp70Bb (Heat shock protein 70 Bb): involved in, IEP PMID:19401761; IMP PMID:19401761
- Adar (Adenosine deaminase acting on RNA): involved in, IMP PMID:11254668
- Drat (Death resistor Adh domain containing target): involved in, IEP PMID:19401761; IMP PMID:19401761
- hry (hairy): involved in, IMP PMID:18927626
- Hsp70Ba (Heat shock protein 70 Ba): involved in, IEP PMID:19401761; IMP PMID:19401761
- Hsp70Bbb (Heat shock protein 70 Bbb): involved in, IEP PMID:19401761; IMP PMID:19401761
- Hph (HIF prolyl hydroxylase): involved in, IMP PMID:12215541
- CngA (Cyclic nucleotide-gated ion channel subunit A): involved in, IGI with Gyc89Da, Gyc89Db PMID:20592263; IMP PMID:20592263
- Gyc89Db (Guanylyl cyclase at 89Db): involved in, IMP PMID:20592263; IEA
- Arl8 (ADP ribosylation factor-like 8): involved in, IMP PMID:26576852
- Hsp70Bc (Heat shock protein 70 Bc): involved in, IEP PMID:19401761; IMP PMID:19401761
- MFS14 (Major Facilitator Superfamily Transporter 14): involved in, IEP PMID:19401761; IMP PMID:19401761
- Hsp70Aa (Heat shock protein 70 Aa): involved in, IEP PMID:19401761; IMP PMID:19401761
- sty (sprouty): involved in, IMP PMID:31666321
- Mrp4 (Multidrug resistance protein 4): involved in, IMP PMID:17284667
- Gyc89Da (Guanylyl cyclase at 89Da): involved in, IMP PMID:20592263; IEA
- Sur (Sulfonylurea receptor): involved in, IMP PMID:16882722
- Mdr49 (Multi drug resistance 49): involved in, IEP PMID:19401761; IMP PMID:19401761
- eas (easily shocked): involved in, IDA PMID:20034480
- tko (technical knockout): involved in, IDA PMID:20034480
- plh (pasang lhamu): involved in, IMP PMID:26576852
- Gyc88E (Guanylyl cyclase at 88E): involved in, IMP PMID:20592263
- CIA30 (Complex I intermediate-associated protein, 30 kDa): involved in, IMP PMID:23226344
- Hsp70Ab (Heat shock protein 70 Ab): involved in, IEP PMID:19401761; IMP PMID:19401761
- Hsp23 (Heat shock protein 23): involved in, IEP PMID:19401761; IMP PMID:19401761

Further genes annotated to more specific terms (29):
Tsc1, Mrtf, ago, Pmm2, Srlp, tgo, Upf1, CHES-1-like, mir-190, Vha68-1, Eip93F, CG9231, eIF2Bbeta, Ptp61F, sima, CG11779, gig, msi, IKKbeta, Ulp1, eIF2Bgamma, Hr4, Phb1, Tim9b, Tom40,
eIF1, MESR4, SH3PX1, Letm1
